Organism: Homo sapiens
Source: miEAA, miRTarBase mature

microRNAs (1):
- hsa-miR-335-5p

microRNA set: SPPL2C
